COMPOUND 2 [PMID: 15546730]
Homo sapiens, DGIdb

Targets (7):
- BLK (BLK proto-oncogene, Src family tyrosine kinase): inhibitor; GuideToPharmacology
- LCK (LCK proto-oncogene, Src family tyrosine kinase): inhibitor; GuideToPharmacology
- FYN (FYN proto-oncogene, Src family tyrosine kinase): inhibitor; GuideToPharmacology
- FGR (FGR proto-oncogene, Src family tyrosine kinase): inhibitor; GuideToPharmacology
- HCK (HCK proto-oncogene, Src family tyrosine kinase): inhibitor; GuideToPharmacology
- JAK3 (Janus kinase 3): inhibitor; GuideToPharmacology
- SRC (SRC proto-oncogene, non-receptor tyrosine kinase): inhibitor; GuideToPharmacology
